# GRIK1-AS1 (GRIK1 antisense RNA 1)

Organism: Homo sapiens
Source: LncTarD

Positively regulated targets (1):
- IFIT2 (interferon induced protein with tetratricopeptide repeats 2): Gastric cancer, ceRNA(miR-375), cell invasion(-);cell proliferation(-); PMID 34660323
